GO term: RNA polymerase III general transcription initiation factor activity
Species: Drosophila melanogaster
Database: Gene Ontology annotations
Description: A general transcription initiation factor activity that contributes to transcription start site selection and transcription initiation of genes transcribed by RNA polymerase III. Factors required for RNA polymerase III transcription initiation include TFIIIA, TFIIIB and TFIIIC. RNA polymerase III transcribes genes encoding short RNAs, including tRNAs, 5S rRNA, U6 snRNA, the short ncRNA component of RNases P, the mitochondrial RNA processing (MRP) RNA, the signal recognition particle SRP RNA, and in higher eukaryotes a number of micro and other small RNAs, though there is some variability across species as to whether a given small noncoding RNA is transcribed by RNA polymerase II or RNA polymerase III.
Identifier: GO:0000995
Synonyms: RNA polymerase III general initiation factor activity
Parent terms: is a general transcription initiation factor activity
Aspect: molecular function
Evidence codes: IBA biological aspect of ancestor; ISS sequence or structural similarity

Genes annotated directly (2):
- CG8950 (uncharacterized protein): enables, ISS; IBA
- Tbp (TATA binding protein): enables, ISS

Genes annotated directly: enables, IBA (4):
- CG42588 (uncharacterized protein)
- CG7099 (uncharacterized protein)
- l(2)37Cd (lethal (2) 37Cd)
- Brf (Brf RNA polymerase III subunit)
